microRNA set: NONMMUG032967
Species: Mus musculus
Database: miEAA, NPInter precursor

microRNAs (1):
- mmu-mir-145a
